Relations of Homo sapiens MIR3654 in curated interaction databases, through Pathway Commons

MIR3654 interacts with PRPF4 (BioGRID) [PMID 26496610].